negative regulation of macroautophagy
Arabidopsis thaliana, Gene Ontology annotations

Any process that stops, prevents, or reduces the frequency, rate or extent of macroautophagy.

Identifier: GO:0016242
Synonyms: down regulation of macroautophagy; down-regulation of macroautophagy; downregulation of macroautophagy; negative regulation of starvation-induced autophagy
Parent terms: is a negative regulation of autophagy; is a regulation of macroautophagy
Regulates: negatively regulates macroautophagy
Aspect: biological process
Evidence codes: IBA biological aspect of ancestor

Genes annotated directly (1):
- TOR (target of rapamycin): involved in, IBA
